Disease: cheilitis
Species: Xenopus tropicalis
Database: Alliance of Genome Resources disease annotations
Description: A lip disease characterized by the inflammation of the lips; which may include the perioral skin, the vermilion border and the labial mucosa.
Identifier: DOID:1762
Synonyms: cheilitides
Parent terms: is a lip disease
Child terms with annotated genes: PLACK syndrome (1); Melkersson-Rosenthal syndrome (30)
Evidence codes: IEA electronic annotation

Associated genes (1):
- il10 (interleukin 10): marker via orthology, IEA based on IL10 (Hsa)

Further genes annotated to more specific terms (31):
mhc1-uba13.4, cast, mhc1-uba16.4, mhc1-uba12, mhc1-uba7.4, mhc1-uba13.2, mhc1-uba7.2, mhc1-uba16, mhc1-uba13.3, mhc1-uca, mhc1-uba2.2, mhc1-uda, mhc1-uba16.2, mhc1-uaa, mr1l, mhc1-uba7.3, mhc1-uba7.6, mhc1-uba4, LOC101734387, azgp1 (provisional), mhc1-uba1.2, mhc1-uba14, mhc1-uba13, mhc1-uba7.5, mhc1-uba16.3,
mhc1-uba5, LOC100490728, mhc1-uba6, mhc1-uba13.5, mhc1-uba15, mhc1-uba2
